Transcription factor: GPS2 (G protein pathway suppressor 2)
Species: Homo sapiens
Database: TransmiR v3, ChIP-seq

Level 1: binding at a predicted promoter (2):
hsa-mir-12136, hsa-mir-4289
